# snRNA binding (GO:0017069)

Organism: Caenorhabditis elegans
Source: WormEnrichr library Coexpression Predicted GO Molecular Function 2018
Set type: genes predicted for the term from their co-expression with genes already linked to it

Genes (96):
- T07F10.3 (RRM domain-containing protein)
- ska-1 (SKA complex subunit 1)
- cks-1 (Cyclin-dependent kinases regulatory subunit)
- lin-54 (CRC domain-containing protein;Protein lin-54)
- snrp-3 (U1 small nuclear ribonucleoprotein C)
- ubc-3 (UBC core domain-containing protein;UBIQUITIN_CONJUGAT_2 domain-containing protein)
- saps-1 (Serine/threonine-protein phosphatase 6 regulatory subunit)
- cdt-1 (CDT1 Geminin-binding domain-containing protein)
- rpb-8 (putative DNA-directed RNA polymerases I, II, and III subunit RPABC3)
- inx-2 (Innexin-2)
- hlh-2 (Helix-loop-helix protein hlh-2)
- pola-1 (DNA polymerase)
- snr-5 (putative small nuclear ribonucleoprotein F)
- sut-6 (FHA domain-containing protein)
- rsp-8 (RNA-binding protein;RRM domain-containing protein)
- orc-2 (Origin recognition complex subunit 2)
- cdc-73 (Cell division cycle protein 73)
- snu-13 (Small nuclear ribonucleoprotein associated homolog 13)
- ubc-9 (SUMO-conjugating enzyme UBC9)
- rpb-12 (DNA-directed RNA polymerases I, II, and III subunit RPABC4)
- ceh-39 (Homeobox protein ceh-39)
- crn-1 (Flap endonuclease 1)
- unc-61 (Septin;Septin-type G domain-containing protein)
- ash-2 (B30.2/SPRY domain-containing protein;Set1/Ash2 histone methyltransferase complex subunit ash-2)
- dpy-30 (Dosage compensation protein dpy-30)
- cfim-1 (Cleavage and polyadenylation specificity factor subunit 5)
- ekl-4 (DNA methyltransferase 1-associated protein 1)
- dlc-1 (Dynein light chain 1, cytoplasmic)
- tipn-1 (Protein TIPIN homolog)
- rpb-10 (DNA-directed RNA polymerases I, II, and III subunit RPABC5)
- mdt-18 (Mediator of RNA polymerase II transcription subunit 18)
- cyn-11 (Peptidyl-prolyl cis-trans isomerase 11)
- lsm-3 (U6 snRNA-associated Sm-like protein LSm3)
- tbb-2 (Tubulin beta-2 chain)
- hda-3 (Histone deacetylase)
- cpf-2 (RRM domain-containing protein)
- rnp-2 (RRM domain-containing protein)
- ran-1 (GTP-binding nuclear protein ran-1)
- zen-4 (Kinesin-like protein)
- rpb-6 (putative DNA-directed RNA polymerases I, II, and III subunit RPABC2)
- rpb-7 (DNA-directed RNA polymerase II subunit RPB7)
- sur-6 (Serine/threonine-protein phosphatase 2A regulatory subunit sur-6)
- rnp-3 (RRM domain-containing protein)
- sld-5 (DNA replication complex GINS protein SLD5;DNA replication complex GINS protein SLD5 C-terminal domain-containing protein)
- lsy-22 (STI1 domain-containing protein)
- snr-3 (Sm domain-containing protein;putative small nuclear ribonucleoprotein Sm D1)
- hrpa-1 (Heterogeneous nuclear ribonucleoprotein A1)
- his-72 (Histone H3.3 type 2)
- dpff-1 (Zinc finger protein dpff-1)
- snr-1 (Small nuclear ribonucleoprotein Sm D3)
- rsp-6 (putative splicing factor, arginine/serine-rich 6)
- cyk-4 (Rac GTPase-activating protein 1)
- mom-5 (Protein mom-5)
- rfc-3 (Replication factor C subunit 3)
- sex-1 (Steroid hormone receptor family member cnr14)
- flh-3 (FLYWCH transcription factor 3)
- bub-3 (Mitotic checkpoint protein bub-3)
- pmlr-1 (FHA domain-containing protein)
- C08B6.8 (Exonuclease domain-containing protein;putative oligoribonuclease)
- rsp-2 (putative splicing factor, arginine/serine-rich 2)
- mog-2 (putative U2 small nuclear ribonucleoprotein A')
- elof-1 (Transcription elongation factor 1 homolog)
- dscc-1 (Sister chromatid cohesion protein DCC1)
- act-2 (Actin-2)
- htz-1 (Histone H2A.V)
- brc-1 (Breast cancer type 1 susceptibility protein homolog;RING-type E3 ubiquitin transferase BRCA1)
- ubc-18 (Ubiquitin-conjugating enzyme E2 ubc-18)
- csn-5 (COP9 signalosome complex subunit 5)
- let-49 (Mediator of RNA polymerase II transcription subunit 7)
- mei-1 (Meiotic spindle formation protein mei-1)
- ari-1.2 (RBR-type E3 ubiquitin transferase)
- cyb-1 (G2/mitotic-specific cyclin-B1)
- ceh-21 (Homeobox protein ceh-21)
- ssup-72 (RNA polymerase II subunit A C-terminal domain phosphatase ssup-72)
- rpa-2 (Replication protein A C-terminal domain-containing protein)
- rbx-1 (RING-box protein 1)
- rsp-4 (putative splicing factor, arginine/serine-rich 4)
- F54E7.9 (N-terminal methionine N(alpha)-acetyltransferase NatE)
- pcn-1 (Proliferating cell nuclear antigen)
- ham-3 (SWI/SNF chromatin-remodeling accessory subunit 1)
- chk-1 (Serine/threonine-protein kinase chk-1)
- cec-4 (Chromo domain-containing protein cec-4)
- asd-1 (RRM domain-containing protein)
- pig-1 (Maternal embryonic leucine zipper kinase)
- snu-23 (Putative zinc finger matrin-type protein snu-23)
- pbrm-1 (Bromo domain-containing protein;HMG box domain-containing protein)
- Y48A6B.3 (Putative H/ACA ribonucleoprotein complex subunit 2-like protein)
- lsm-1 (U6 snRNA-associated Sm-like protein LSm1)
- apc-11 (Anaphase-promoting complex subunit 11)
- lin-53 (putative histone-binding protein lin-53)
- ubc-16 (Ubiquitin-conjugating enzyme E2 W)
- unc-59 (Septin)
- rpb-5 (DNA-directed RNA polymerases I, II, and III subunit RPABC1)
- cyn-10 (Peptidyl-prolyl cis-trans isomerase 10)
- rnp-4 (RNA-binding protein rnp-4)
- cdl-1 (Histone RNA hairpin-binding protein)
